Organism: Candida parapsilosis CDC317
Source: Gene Ontology annotations
Aspect: biological process
Evidence codes: IEA electronic annotation

Genes annotated directly (3):
- CPAR2_204760 (uncharacterized protein): acts upstream of or within, IEA
- TUB1 (alpha-tubulin): acts upstream of or within, IEA
- TUB2 (beta-1 tubulin): acts upstream of or within, IEA

GO term: nuclear migration by microtubule mediated pushing forces
The directed movement of the nucleus by pushing forces exerted by polymerization of backward-extending microtubules.
Identifier: GO:0098863
Parent terms: is a nuclear migration; is a microtubule polymerization based movement; is a microtubule-based transport
